Organism: Rattus norvegicus
Source: miEAA, GO Annotations indirect mature

microRNAs (11):
rno-miR-146a-5p, rno-miR-181c-5p, rno-miR-190a-5p, rno-miR-199a-5p, rno-miR-203a-3p, rno-miR-24-3p, rno-miR-27a-3p, rno-miR-27b-3p, rno-miR-290, rno-miR-350, rno-miR-351-3p

microRNA set: lipopolysaccharide-mediated signaling pathway (GO:0031663)
